pyramidal neuron differentiation (GO:0021859)
Rattus norvegicus, miEAA, GO Annotations indirect mature

microRNAs (1):
- rno-miR-127-3p
